Hypomyelinating Leukodystrophy
Homo sapiens, Enrichr library GeDiPNet 2023

Set type: genes associated with a disease
Resource: http://gedipnet.bicnirrh.res.in/

Genes (11):
- AIMP1 (aminoacyl tRNA synthetase complex interacting multifunctional protein 1)
- AIMP2 (aminoacyl tRNA synthetase complex interacting multifunctional protein 2)
- EPRS1 (glutamyl-prolyl-tRNA synthetase 1)
- HIKESHI (heat shock protein nuclear import factor hikeshi)
- LMNB1 (lamin B1)
- NKX6-2 (NK6 homeobox 2)
- PLP1 (proteolipid protein 1)
- RARS1 (arginyl-tRNA synthetase 1)
- TMEM106B (transmembrane protein 106B)
- UFM1 (ubiquitin fold modifier 1)
- VPS11 (VPS11 core subunit of CORVET and HOPS complexes)
